ZBTB14 (zinc finger and BTB domain containing 14)
Homo sapiens, ChEA3 tissue library, lung

Content: genes co-expressed with the factor in samples of this tissue

Co-expressed genes (300):
PIP4K2A, ARL15, PCGF5, KIF2A, SLFN14, MAPRE2, GLYATL1P1, RP3-370M22.8, RP11-142C4.5, GUCY1B1, RP11-798K23.5, TLK1, PRUNE1, MFAP3L, P2RY12, BIN2, XK, SH3BGRL2, LPAR5, SELP, TUBB1, TSPAN2, EGF, GNAZ, PRKAR2B,
DAPP1, CNST, DNM3, MAX, TAL1, RNF11, HEMGN, HBQ1, PGBD4P1, ZNF185, MED12L, GNG8, RRM2P3, RGS18, PPBPP2, VAMP7, SSX2IP, MPIG6B, MPL, CCDC175, GP5, GIPC3, GP1BA, DCLRE1A, SNAP23,
HACD4, GRAP2, DIMT1, ELOVL7, TMEM185A, PCNP, CXCR2P1, RP11-578F21.9, MOB1A, CMTM5, PF4, MTURN, AKAP19, GPR55, TLR5, SEPTIN6, SH3BGRL, GLYATL1P2, DUSP22, RUFY1, ALOX12, RSPH14, CPNE5, ANKRD55, AC006116.27,
FRMD3, ITGA2B, RAB37, TM6SF1, C11orf21, GASK1A, GSTA6P, TSPAN33, FERMT3, GFI1B, AVPR1A, SNN, PLEKHA8P1, P2RX1, LIMS1, PCP2, NT5M, MIR1199, CAVIN2, CRBN, DMTN, MTFR1L, ITGB3, EFHC2, AC007906.1,
E2F6P4, KIF28P, THEM5, CABP5, RGS6, ASS1P1, RIOK3, ZNF271P, ZMYND12, CHRNA2, RP11-550F7.1, LAMP5, SVIP, RAB4A, RP11-1180F24.1, MINDY1, CD226, XPNPEP1, BANK1, CFAP161, TMEM140, TTC33, NFE2, SLC18A2, RP11-142C4.4,
CAPN11, ENKUR, PPM1A, NAT8B, DYTN, CLEC1B, PVALB, TRBV7-5, SNCA, PTP4A2P2, LYPLAL1, DEDD, LGALS12, AL356053.1, ACER2, NIFKP3, OR2B6, OST4, TNNC2, MLC1, STON2, MORC1, F13A1, AC093616.4, LDLRAP1,
PRIMPOL, NDUFA5, GGTA1P, BEND2, DDX11L2, AP000705.8, MARCHF2, FYB1, SLA2, TRIM40, WIPF1, FAXDC2, GP6, PXT1, H1-6, CCT6A3P, GABARAPL2, RGS10, PTPN18, METTL21EP, MAP3K7CL, TRIM58, PPBP, MPP1, GPSM3,
RPA1, PIP4P2, NIPSNAP3B, LY6G6F, AGBL5, PF4V1, FBXO7, MTPN, GRB14, VN1R110P, CR1L, MYOM1, ARHGAP6, YPEL5, MLH3, TMCC2, RP11-632K20.7, SCGB1C1, GNG11, CMPK1, ACCSL, RP1-34B20.4, ACRBP, CA2, DDX11L16,
GATA1, RP11-719K4.7, ATL1, SLC24A3, CGGBP1, NMNAT3, SRSF8, CDH20, ADIPOR1, MBNL3, AC006116.22, TPT1P4, LGALSL, ANKDD1B, RASGRP2, SCGB1C2, SUSD3, MTRF1L, TRAPPC1, TSPAN18, INKA1, SAXO6, ST8SIA6, ENDOD1, MOB3C,
PSTPIP2, CCT6A2P, CTC-435M10.3, ANK1, NCBP2L, RHCE, RAP2B, RP5-1055C14.6, OR2B2, MBNL1, TRBV28, PRKCB, GMPR, RBPMS2, UIMC1, ARHGAP18, THAP12P3, CCL5, PGRMC1, ZNF438, SHOC2, HSD17B3, NT5C3A, RMND5A, WDR44,
SLC9A9, ZBTB34, TREML1, SPX, AQP10, TXNL4B, DDX11L1, TMEM40, TMEM91, ARL6IP5, RHBDD1, ZCCHC17, SLC8A3, RAB6B, TMEM50A, MMD, PLAAT1, TUBA8, PLA2G12A, CKLF-CMTM1, ETFRF1, MYZAP, DDX11L9, ATE1, WBP2,
LY6G6E, OSTF1, ST3GAL3, CRYL1, CAAP1, GLYATL2, CAMTA1, LY6G6D, HEATR9, ELF1, CTDSPL, PRKACB, EPOR, STMP1, ARHGDIB, RP11-578C11.2, PARVB, OR2L13, PCYT1B, XXBAC-BPG32J3.20, TSPAN32, MFSD1, DDX11L5, SUCNR1, RASA3
